Organism: Macaca mulatta
Source: Gene Ontology annotations
Aspect: molecular function
Evidence codes: IEA electronic annotation

Genes annotated directly (2):
- CD209 (CD209 molecule): enables, IEA
- ITGB1 (integrin subunit beta 1): enables, IEA

Genes annotated directly: contributes to, IEA (6):
- ITGA2B (integrin subunit alpha 2b)
- ITGAD (integrin subunit alpha D)
- ITGAL (integrin subunit alpha L)
- ITGAM (integrin subunit alpha M)
- ITGB2 (integrin subunit beta 2)
- ITGB3 (integrin subunit beta 3)

GO term: cell adhesion receptor activity
The binding by a cell-adhesion protein on the cell surface to an extracellular matrix component, to mediate adhesion of the cell to the external substrate or to another cell and to initiate intracellular signaling. Cell adhesion receptors include integrins and cadherins.
Identifier: GO:0004895
Parent terms: is a signaling receptor activity; is a cell adhesion mediator activity
